Organism: Mus musculus
Source: MSigDB 2026.2.Mm, Mammalian Phenotype Ontology

Members (50):
Abcb1a, Ace2, Ahr, B3gnt6, Cacnb4, Ccr2, Cd63, Ednrb, Elf3, Epcam, Foxp3, Gatm, Gbp2b, Gfus, Gimap5, Gnai2, Gpa33, Gsdmd, Gucy2c, Hoxa11os, Il2, Il2ra, Itpkb, Jak3, Khdrbs2,
Krt8, Lif, Map3k8, Mir139, Mlxipl, Mmp7, Muc13, Muc2, Myo5b, Nfil3, Nfkb1, Nkx2-3, Nlrp6, Nlrp9b, Pcsk1, Prkdc, Ptpn2, Ptprc, Rab8a, Reln, Slc12a2, Slc26a3, Slc9a3, Trpv5, Tvp23b

Set: MP_ABNORMAL_FECES_WATER_CONTENT
any anomaly in the amount of water in the feces
Exact source: MP:0014482
